Set: Trachea_CT1_serous cell of epithelium of trachea
Species: Homo sapiens
Database: Harmonizome dataset HuBMAP ASCT+B Annotations
Link: http://purl.obolibrary.org/obo/CL_1000330
Set type: cell type
Association: gene-cell type associations from curated genetic association studies
Measurement: association by various assays and literature curation

Genes (9):
EPCAM ELF3 LYZ LTF CDH1 LPO TSPAN1 PRR4 FXYD3
